Organism: Homo sapiens
Source: ChEA3 tissue library, cervix
Content: genes co-expressed with the factor in samples of this tissue

Co-expressed genes (300):
CASP8AP2, LRRC37BP1, ZNF19, SUGT1, ZC3H6, RP11-6L6.2, POLR1HASP, TPRG1, AGAP9, RP11-504P24.3, BEAN1, TMEM260, TAL1, XKR5, TAOK1, BMS1P2, ZNF322, RP11-506B6.7, FRG1HP, HERC2P4, BMS1P4, RP11-124L9.6, ZNF518A, BP-2189O9.2, IFT38,
AC000095.12, RP1-283E3.4, PDXDC2P, AKTIP, RP11-756A22.7, SLC71A3P, RP11-330M2.4, GTF2IP7, RPS9P1, RP11-458D21.5, RP1-37E16.12, KCNJ13, ADH1B, ANG, ACMSD, CCDC150P1, GUSBP2, ADIPOQ, RP11-434D12.1, KCNN3, BPHL, RP11-111F5.5, PARGP1, NBPF1, AC093642.5,
RP3-472M2.2, CSNK1G1, ANKRD18CP, UBE2L2, FAM153B, SEPTIN7P6, ANKRD20A3P, HLA-L, AGAP7P, AC097374.2, SENP8, CTB-20D2.1, SUGT1P3, TUNAR, PRIM2, RP11-572F4.1, HNRNPA1P76, RP11-497H16.7, APBA1, ZNF512, DET1, PLGLB1, VASH1, PCBP2P1, RHEX,
BLID, CEP164P1, SAA2, TPTEP1, GLUD1P3, CAPN5, RAB40A, SLC25A51, EEF1DP2, FAM238B, TRGV4, ANKRD20A17P, RPS10P14, KCNIP4, AGAP13P, NKAPP1, ZCCHC18, RP11-686G8.1, ZC3H10, TPTE2P5, ENO4, C10orf143, VENTX, FGF14, PARG,
RP11-495P10.10, ZFP90, RP4-533D7.3, RP11-104G3.2, CAMK2A, RP3-449O17.1, FAM231D, GRM5, RP11-611O2.3, AC009120.3, CSNK1A1P1, ZNF765, KIZ, GUCY1A2, RPL23AP64, SLC5A1, RP11-815J4.6, RP11-1223D19.1, SEPTIN14P19, ZNF337, SDHAP1, CHST6, ZC3H12B, KLRA1P, SMIM31,
NR2E3, FAM25G, RNASE4, HAPSTR1, ADAM20, RPS4Y1, ERMAP, HEATR4, GNRHR, CAVIN2, PPP2R2D, MRPS6P2, FXYD6, TAS2R12P, SSUH2, FAM91A1, RP11-697N18.3, XX-CR54.1, WEE2, CTC-250P20.2, HMGN2P38, AC108938.5, RPSAP41, CCDC180, FAM135B,
TEX21P, CYP4A11, RBBP4P2, KIF28P, KCNJ10, RP11-472I20.5, RP11-98L12.2, OR5BK1P, HMGN2P35, RP11-84A14.6, SPDYE15, RP11-505K9.4, CCDC196, ENPP7P10, CLSTN2, CTD-2104P17.1, TMF1, RAB28P5, CTB-16J4.1, FMO2, FXYD2, PZP2P, SCN9A, RP11-454P7.3, MRPL35P3,
PFN1P8, AC130709.1, RP11-100G15.12, RPS3AP34, SMIM8, RAB6C-AS1, ANKRD18DP, TRIL, AC010547.9, ARSL, ZBTB32, CLVS2, IGSF22, RFX4, RP11-848P1.9, NDP, RPS21P4, ASXL3, TEX26, CAPN3, GLUD2, ABCB4, SCNN1G, ZRANB1, RP11-266K4.1,
PLGLB2, AKAP17BP, HNRNPA1P68, ADH1A, TUBA3D, NRXN1, RPL23AP34, C1QTNF9, GUSBP9, CTD-2547E10.6, RP11-403I13.4, RP11-73B2.6, CIDEC, OR10AB1P, CC2D2B, RP11-795F19.5, LINC02881, IQUB, HSFY2, RP11-248C1.3, RP11-613H2.1, SPTLC1P1, GPR79P, LMOD1, RP11-23J9.7,
ENDOU, TIRAP, RP11-301M17.1, SPOPL, VPS11, CCDC181, RPL13P6, TPTE2P1, DPYS, RP4-614O4.11, YWHAEP7, TCL1B, SCAMP1, DEFB109D, BP-2171C21.2, MYOT, GPAA1P1, RAI2, OR2A1, OR7E101P, FIGNL2, NTF3, ACSM1, RP5-937E21.8, TFF3,
AC055876.1, RP11-522B15.6, RP11-403I13.9, RP11-741G21.1, ULK4P2, RP11-182J1.14, PDZK1P1, OR52V1P, H3-7, LEF1, AMY1B, CSPG4P5, TMEM191C, PTP4A1P6, PRKG1, CA3, RP11-885B4.2, FBXO25, CLRN1, BMS1P21, SMIM10L2A, BMS1P7, RP11-65B7.2, ZNF705A, PLAC9,
FAM91A3P, RP11-404P21.9, AC016582.2, RFLNA, RP11-50E11.2, RPS10P2, RP11-15B24.3, CDX1, OR5BT1P, ADH1C, PNOC, LINC02572, H3P4, LCE3D, UGT2B7, RP11-119J18.1, TRIM26BP, RP11-166N6.3, ACSM5, MGAM2, SMURF2P1, SUGT1P1, DEFB109B, DEFB109A, HMGN2P15

Transcription factor: ZNF564 (zinc finger protein 564)
